# Gallic acid

Organism: Homo sapiens
Source: DSigDB
Evidence: Therapeutic Target Database

Inhibitor (8):
- CA1 (carbonic anhydrase 1)
- CA12 (carbonic anhydrase 12)
- CA14 (carbonic anhydrase 14)
- CA2 (carbonic anhydrase 2)
- CA4 (carbonic anhydrase 4)
- CA6 (carbonic anhydrase 6)
- CA9 (carbonic anhydrase 9)
- SELP (selectin P)
